Transcription factor: RHOXF2B (Rhox homeobox family member 2B)
Species: Homo sapiens
Database: ChEA3, ARCHS4 co-expression library
Content: the 300 genes whose expression follows the factor's most closely across public RNA-seq samples

Co-expressed genes (300):
RHOXF2, RPL3P4, LYPD4, SLC60A2P1, ACSM3, GTSF1, SPATA4, ZNF688, LRTM1, NOG, SHOX, HMGN1P14, YDJC, RPSAP48, MTCYBP18, BTBD7P1, NEUROD2, GAGE2E, ARID3A, HTATSF1P1, GAGE13, MTHFD2P1, NTNG1, FAM124A, RBM22P2,
PCDHB1, MIX23, DNAJB5P1, NUDT19, PLD5, RPS6KA6, ZNF414, AFMID, RHD, LPIN3, CPEB1, LRRC75A, RNF122, RPS3AP46, HS3ST1, GDPGP1, TNFSF13B, HMGN1P18, SET, MARCKSL1P2, DSCR8, HEPACAM, NABP1, NEK8, LIPH,
PITX1, SPATA17, EMX2, RAB12, MARVELD2, MYO15A, KLLN, RPLP0P2, PDZD7, CSAG3, BPNT1, CEP43, APOOL, THAP5, PDGFA, MEIOB, KCNJ2, SAMSN1, MAGEA6, BCDIN3D, MIXL1, SLITRK5, GFOD1, PRAME, FOXD2,
CSAG1, BROX, BRIX1, CNNM2, CNR2, MTND4P35, SUZ12P1, VRK3, NPM1P40, ZNF280B, LIN52, SCYL3, SLITRK4, MAGEA2, UBE2L3, RSRC1, ATP5F1EP2, ZNF333, RANBP1, CMBL, MRPS23, PGBD4, ALG14, GAGE12J, KCNJ3,
NDUFV3, SLC25A45, IRF2BPL, SLC25A48, ARHGEF10, GPR35, MYADML, PAQR7, IGHVII-44-2, LRRC37A, IGHD1-1, IGHD1-14, IGHD1-20, IGHD1-26, IGHD1-7, IGHD1OR15-1A, IGHD1OR15-1B, IGHD2-21, IGHD4-11, IGHD4-17, IGHD4-23, IGHD4-4, IGHD4OR15-4A, IGHD4OR15-4B, IGHD5-12,
IGHD5-18, IGHD5-24, IGHD5-5, IGHD5OR15-5A, IGHD5OR15-5B, IGHD6-13, IGHD6-19, IGHD6-25, IGHD6-6, IGHD7-27, IGHVIII-22-2, TRBD1, TRDD1, TRDD2, TRDD3, NMTRS-TGA3-1, TRIM60P10Y, ELOCP4, ELOCP13, SCLY, MED19, IGHD3OR15-3A, IGHD3OR15-3B, TSPY21P, KRTAP5-14P,
YWHAEP2, TMEM68, DPP6, ZC3H8, ZNF595, RPS3AP5, TSPY16P, GMFB, MTND3P3, IGHD2OR15-2A, IGHD2OR15-2B, PLAG1, GPLD1, TBC1D7, VDAC1P8, GAGE12F, GAGE12G, ELOCP9, RPS3AP47, PCNX2, CTCFL, FADS3, METTL2A, MYO3B, CDY8P,
RAD52, CT45A9, MAGEA3, TSLIG1, PDE11A, USP27X, SULT1A1, ZNF557, ATP5PF, GJD2, MTND3P20, APOBEC3D, COX7B, GPR85, NAALADL2, PTGR3, OSBPL6, GYPE, CRIPT, ZNF320, EXOSC8, RPSA2, MOGAT3, TFAP4, RIC8B,
ZNG1C, PPARA, ZSWIM1, RPL7P33, PLEKHA3, ZNG1E, NIFKP4, MAGEA12, CT45A8, GUSBP8, RRP15, TIAL1, SNAP29, EEF1A1P1, ESRRB, CDC45, HYPK, THRB, FAM184B, CACNA1A, VCX3B, IGKV2D-36, NOX4, BTN3A2, PRXL2C,
PTGIR, ZNF26, PCLAF, RPS3AP49, MARVELD3, MTCO1P2, CCNI2, SLC2A4, SNRPD1, SLITRK2, DNASE1, CDKL1, ELOCP10, ELOCP34, CENPIP1, SFI1, BAP1, RPS3AP25, EEF1A1P31, LRRC69, RPL7P51, WIPF3, MAST4, ZBTB8A, FKBP9P1,
ATAD3C, ZNF578, RPS18P12, TRA2A, MRPS18C, COG8, FRG1GP, USP9YP24, CRIPTOP1, TIMM50, RPL7P47, RPL12P38, RPL7P32, TMTC3, BRK1P2, HNRNPA1P54, RPL7P23, EEF1E1, GATA1, MMAB, EEF1A1P8, COA6, SENP2, KCNJ15, UBTFL9,
IGHVII-67-1, CFAP251, RPL7P6, SYT14, MTATP6P2, MTND4LP5, STON2, HNRNPA1P40, STPG1, COMMD4, ZNF302, BCL10, PCDHGA10, PDCD6IPP2, SEC61A1, NACA3P, SENP5, MTND4LP30, RPS28P7, NPM1P42, FLII, CPNE8, DCUN1D3, EEF1GP5, PPIL6
